Candida glabrata
Homo sapiens, Enrichr library Rare Diseases AutoRIF Gene Lists

Set type: genes associated with a disease
Resource: https://amp.pharm.mssm.edu/geneshot/

Genes (129):
- C2 (complement C2)
- CAST (calpastatin)
- PIP (prolactin induced protein)
- LIG4 (DNA ligase 4)
- MID1 (midline 1)
- EPCAM (epithelial cell adhesion molecule)
- PTGS2 (prostaglandin-endoperoxide synthase 2)
- ICAM1 (intercellular adhesion molecule 1)
- BID (BH3 interacting domain death agonist)
- CCS (copper chaperone for superoxide dismutase)
- CD101 (CD101 molecule)
- CD4 (CD4 molecule)
- MSC (musculin)
- BOLL (boule RNA binding protein)
- AOX1 (aldehyde oxidase 1)
- TOX (thymocyte selection associated high mobility group box)
- ECD (ecdysoneless cell cycle regulator)
- ANG (angiogenin)
- HP (haptoglobin)
- HTN3 (histatin 3)
- PDC (phosducin)
- KY (kyphoscoliosis peptidase)
- TTR (transthyretin)
- SRI (sorcin)
- TNF (tumor necrosis factor)
- CYP51A1 (cytochrome P450 family 51 subfamily A member 1)
- C3 (complement C3)
- KIT (KIT proto-oncogene, receptor tyrosine kinase)
- MPO (myeloperoxidase)
- TYR (tyrosinase)
- NUCLEOLIN (nucleolin multifunctional protein)
- DBT (dihydrolipoamide branched chain transacylase E2)
- SOD1 (superoxide dismutase 1)
- HAL (histidine ammonia-lyase)
- MAL (mal, T cell differentiation protein (MAL blood group))
- BAD (BCL2 associated agonist of cell death)
- MBP (myelin basic protein)
- CDR2 (cerebellar degeneration related protein 2)
- OSCAR (osteoclast associated Ig-like receptor)
- NPS (neuropeptide S)
- TLR4 (toll like receptor 4)
- CCL2 (C-C motif chemokine ligand 2)
- RCN1 (reticulocalbin 1)
- DEFB1 (defensin beta 1)
- GAN (gigaxonin)
- ECE1 (endothelin converting enzyme 1)
- PLB1 (phospholipase B1)
- TLE5 (TLE family member 5, transcriptional modulator)
- CA2 (carbonic anhydrase 2)
- CBS (cystathionine beta-synthase)
- IL10 (interleukin 10)
- PTS (6-pyruvoyltetrahydropterin synthase)
- PENK (proenkephalin)
- CBLIF (cobalamin binding intrinsic factor)
- HBA1 (hemoglobin subunit alpha 1)
- GPI (glucose-6-phosphate isomerase)
- RIF1 (replication timing regulatory factor 1)
- ATR (ATR checkpoint kinase)
- CA1 (carbonic anhydrase 1)
- HBD (hemoglobin subunit delta)
- CA3 (carbonic anhydrase 3)
- CD36 (CD36 molecule (CD36 blood group))
- ENO1 (enolase 1)
- MARCO (macrophage receptor with collagenous structure)
- MED15 (mediator complex subunit 15)
- TERT (telomerase reverse transcriptase)
- SCT (secretin)
- TF (transferrin)
- SKP1 (S-phase kinase associated protein 1)
- AFM (afamin)
- ITCH (itchy E3 ubiquitin protein ligase)
- GAS2 (growth arrest specific 2)
- CHIA (chitinase acidic)
- MYD88 (MYD88 innate immune signal transduction adaptor)
- DHFR (dihydrofolate reductase)
- CAD (carbamoyl-phosphate synthetase 2, aspartate transcarbamylase, and dihydroorotase)
- TEF (TEF transcription factor, PAR bZIP family member)
- TAC1 (tachykinin precursor 1)
- RAN (RAN, member RAS oncogene family)
- MSH2 (mutS homolog 2)
- ID2 (inhibitor of DNA binding 2)
- PGK1 (phosphoglycerate kinase 1)
- MCC (MCC regulator of Wnt signaling pathway)
- ERG (ETS transcription factor ERG)
- TG (thyroglobulin)
- AMPH (amphiphysin)
- POLE (DNA polymerase epsilon, catalytic subunit)
- CAP1 (cyclase associated actin cytoskeleton regulatory protein 1)
- CDR1 (cerebellar degeneration related 1)
- CRP (C-reactive protein)
- REN (renin)
- C9 (complement C9)
- TOP2A (DNA topoisomerase II alpha)
- MOK (MOK protein kinase)
- ST7 (suppression of tumorigenicity 7)
- AGA (aspartylglucosaminidase)
- SWI5 (SWI5 homologous recombination repair protein)
- ATF2 (activating transcription factor 2)
- F2 (coagulation factor II, thrombin)
- GLA (galactosidase alpha)
- CARS1 (cysteinyl-tRNA synthetase 1)
- SCD (stearoyl-CoA desaturase)
- DEFB4A (defensin beta 4A)
- TEN1 (TEN1 subunit of CST complex)
- PAM (peptidylglycine alpha-amidating monooxygenase)
- NMT1 (N-myristoyltransferase 1)
- ADM (adrenomedullin)
- LUM (lumican)
- ACE2 (angiotensin converting enzyme 2)
- KL (klotho)
- SRC (SRC proto-oncogene, non-receptor tyrosine kinase)
- HLF (HLF transcription factor, PAR bZIP family member)
- TEC (tec protein tyrosine kinase)
- SYK (spleen associated tyrosine kinase)
- OTC (ornithine transcarbamylase)
- IVD (isovaleryl-CoA dehydrogenase)
- ABR (ABR activator of RhoGEF and GTPase)
- STS (steroid sulfatase)
- CD2 (CD2 molecule)
- GPT (glutamic--pyruvic transaminase)
- SOD2 (superoxide dismutase 2)
- TLR2 (toll like receptor 2)
- PIR (pirin)
- RHO (rhodopsin)
- YAP1 (Yes1 associated transcriptional regulator)
- CST6 (cystatin E/M)
- BORA (BORA aurora kinase A activator)
- SAT1 (spermidine/spermine N1-acetyltransferase 1)
- RCN2 (reticulocalbin 2)
